Transcription factor: HOXC8 (homeobox C8)
Species: Homo sapiens
Database: ChEA3 tissue library, prostate
Content: genes co-expressed with the factor in samples of this tissue

Co-expressed genes (300):
NABP2, RFC2, AURKA, PSMC3, TEAD4, NDC80, CKAP2, DNMT1, HOXC9, E2F8, GTSE1, CDT1, SHCBP1, NSUN5, TPX2, PSMC5, CKAP2L, RAD51, FANCA, SLC25A19, TCOF1, RFC4, SPDL1, RPP30, MELK,
CEP55, FADS1, KIF20B, MYBL2, KIF23, CDCA2, CHEK1, EIF1P6, CDC45, HJURP, FANCI, KIF18B, DIAPH3, SKA3, ANP32B, POC1A, SMC4, RPP25, BUB3, ARHGEF39, SURF2, MCM10, CDC25C, RFWD3, AURKB,
NTMT1, CCNA2, CDCA5, ESPL1, PLK1, SGO2, SLX9, KIF4A, SKA2, IMP4, PPP2R5D, ARHGAP11A, MRGBP, PA2G4, U82695.5, NELFE, KIFC1, BIRC5, KPNA2, MYO19, HASPIN, ABCF1, PRR11, CDC6, RBL1,
NCAPG2, MRPL2, ECT2, ASF1B, MTHFD1, DEK, RP11-510I21.1, MRPS7, NUSAP1, DDIAS, EXOSC9, RMI2, TYMS, WRAP53, RP11-480G7.2, POP7, ZNF689, RRM2, FEN1, HNRNPA1P42, KIF20A, PRC1, VRK1, DBF4, NCAPD2,
NEIL3, PARP2, SSRP1, TIMM22, EZH2, DRG1, ESS2, RACGAP1, ALKBH4, FDX2, FBXO5, UCK2, COIL, TRIM64, CDC25B, PRIM1, EXO1, BUB1B, RFC3, ZNRD2, CHAF1A, CCNB2, MCM6, ATG4D, PLK4,
GRWD1, PRPF4, TACO1, CENPE, PIMREG, BUB1, KIF11, EME1, TICRR, DDX46, POLA2, RITA1, POLR3G, TMEM209, BAZ1B, ECE2, CCNB1, NCAPH, NLE1, KIF18A, TCF19, RPSAP3, CDCA8, KNSTRN, NCAPG,
POLE3, WDHD1, DHX33, LSM4, RRP1, PSMC3IP, TIMM10, E2F7, SMC2, EIF2S2, ORAI1, UBE2C, PKMYT1, MRM1, WDR76, SUV39H1, ALG3, KIF2C, CENPA, RP11-941H19.1, GPR19, FBXO45, DHX35, MTFR2, UHRF1,
CLSPN, TRMT61A, THAP7, NUP62, ANLN, POLD3, URM1, ENTR1, CENPO, TMEM97, INCENP, RP5-827C21.1, PTMA, GRK6, DDX39A, HMMR, MCM3, EIF3J, MRPL34, RP11-45P15.2, MIS18A, HNRNPAB, MRPL4, CDC20, RP11-51L5.2,
BCL2L12, TIMM29, MCM7, PSAT1P4, TAF5, TTK, APC2, MRPS11, TSR1, RFC5, BLM, TROAP, RPUSD1, MCM4, KIF24, TBC1D31, RP11-140L24.3, LYAR, PDAP1, E2F3, LSG1, RNASEH1, KIF14, HNRNPA1P63, VKORC1L1,
PAQR4, RP11-334E6.2, ABCF2, PTBP1, RNF26, MRM2, RAD1, MYLK2, MRPL47, FIBP, CTD-2158P22.1, RP11-529J17.3, PTTG1, BOLA2, GADD45GIP1, HAUS5, DTYMK, TIPIN, HMGB2P1, ZW10, TFDP1, RNASEH2A, SKP2, FANCG, MCM5,
TOP2A, NME1, RPA3, TRIM59, FTSJ3, LRR1, CDC25A, SAC3D1, RPUSD2, PSMG1, TK1, SKA1, CENPK, RPS18P13, CNOT9, EIF5B, GPANK1, PPM1G, E2F1, WDR5, FOXM1, PFAS, LMNB2, KLRG2, NFS1,
SH2D4A, RP1-152L7.8, SACK1D, HROB, DNAJC5G, COX10, SLC39A14, HGH1, YWHAQP7, EMC8, MKI67, BRCA1, RAE1, FBL, TIMM44, SPAG5, MALSU1, SGO1, DSN1, HSP90AA4P, SFXN4, PPAN, GINS1, NUCLEOLIN, CIP2A
